GO term: olfactory nerve formation
Species: Mus musculus
Database: Gene Ontology annotations
Description: The process that gives rise to the olfactory nerve. This process pertains to the initial formation of a structure from unspecified parts. The olfactory nerve is a collection of sensory nerve rootlets that extend down from the olfactory bulb to the olfactory mucosa of the upper parts of the nasal cavity. This nerve conducts odor information to the brainstem.
Identifier: GO:0021628
Parent terms: is a cranial nerve formation; part of olfactory nerve morphogenesis
Aspect: biological process
Evidence codes: IGI genetic interaction

Genes annotated directly (2):
- Plxna1 (plexin A1): involved in, IGI with Plxna3 PMID:31690636
- Plxna3 (plexin A3): involved in, IGI with Plxna1 PMID:31690636
